Phenotype: increased protein neddylation during vegetative growth
Species: Schizosaccharomyces pombe
Database: PomBase single-locus phenotype annotations
Description: A cellular process phenotype observed in the vegetative growth phase of the life cycle in which the occurrence of neddylation of one or more specific proteins, or of specific protein sites, is increased.
Identifier: FYPO:0005820
Parent terms: is a abnormal protein neddylation during vegetative growth

Genes whose perturbation gives this phenotype (1):
- csn5 (COP9/signalosome complex protease subunit Csn5): csn5delta (deletion, Western blot assay) PMID:23496905
